microcephaly 8, primary, autosomal recessive
Homo sapiens, GenCC gene-disease validity submissions

Identifier: MONDO:0013849

Genes (1):
- CEP135 (centrosomal protein 135): strong (autosomal recessive, Labcorp Genetics (formerly Invitae)) PMID:22521416 PMID:26657937; strong (autosomal recessive, G2P) PMID:22521416
